GO term: 3alpha,7alpha,12alpha-trihydroxy-5beta-cholestanoyl-CoA 24-hydroxylase activity
Species: Sus scrofa
Database: Gene Ontology annotations
Description: Catalysis of the reaction: (25R)-3alpha,7alpha,12alpha-trihydroxy-5beta-cholestan-26-oyl-CoA + H2O + acceptor = (24R,25R)-3alpha,7alpha,12alpha,24-tetrahydroxy-5beta-cholestan-26-oyl-CoA + reduced acceptor.
Identifier: GO:0033791
Parent terms: is a oxidoreductase activity, acting on CH or CH2 groups
Aspect: molecular function
Evidence codes: IBA biological aspect of ancestor; IEA electronic annotation

Genes annotated directly (1):
- ACOX2 (acyl-CoA oxidase 2): enables, IBA; IEA
